# MP:0000953 abnormal oligodendrocyte morphology

Organism: Mus musculus
Source: Enrichr library MGI Mammalian Phenotype 2017
Set type: genes associated with a phenotype

Genes (20):
- Aspa (aspartoacylase)
- Erbb2 (erb-b2 receptor tyrosine kinase 2)
- Galc (galactosylceramidase)
- Gfap (glial fibrillary acidic protein)
- Gpr17 (G protein-coupled receptor 17)
- Il1b (interleukin 1 beta)
- Ireb2 (iron responsive element binding protein 2)
- Kcnj10 (potassium inwardly-rectifying channel, subfamily J, member 10)
- L2hgdh (L-2-hydroxyglutarate dehydrogenase)
- Mag (myelin-associated glycoprotein)
- Olig1 (oligodendrocyte transcription factor 1)
- Pdgfra (platelet derived growth factor receptor, alpha polypeptide)
- Plp1 (proteolipid protein (myelin) 1)
- Plxna1 (plexin A1)
- Mbp (myelin basic protein)
- Ptprc (protein tyrosine phosphatase receptor type C)
- Ptprz1 (protein tyrosine phosphatase receptor type Z, polypeptide 1)
- Qki (quaking, KH domain containing RNA binding)
- Tenm4 (teneurin transmembrane protein 4)
- Tyrobp (TYRO protein tyrosine kinase binding protein)
